embryonic camera-type eye formation
Macaca mulatta, Gene Ontology annotations

The developmental process pertaining to the initial formation of a camera-type eye from unspecified neurectoderm. This process begins with the differentiation of cells that form the optic field and ends when the optic cup has attained its shape.

Identifier: GO:0060900
Parent terms: is a anatomical structure formation involved in morphogenesis; part of embryonic camera-type eye morphogenesis
Child terms with annotated genes: optic cup morphogenesis involved in camera-type eye development (2); lens placode formation involved in camera-type eye formation (1)
Aspect: biological process
Evidence codes: IEA electronic annotation

Genes annotated directly (1):
- STRA6 (signaling receptor and transporter of retinol STRA6): involved in, IEA

Further genes annotated to more specific terms (3):
- PHACTR4 (phosphatase and actin regulator 4)
- PROX1 (prospero homeobox 1)
- SOX11 (SRY-box transcription factor 11)
